Organism: Danio rerio
Source: Alliance of Genome Resources disease annotations
Evidence codes: IC inferred by curator; IEA electronic annotation; TAS traceable author statement

Associated genes (34):
- tbx22 (T-box transcription factor 22): implicated via orthology, IEA based on TBX22 (Hsa)
- golgb1 (golgin B1): implicated via orthology, IEA based on Golgb1 (Mmu)
- mthfd1a (methylenetetrahydrofolate dehydrogenase (NADP+ dependent) 1a, methenyltetrahydrofolate cyclohydrolase, formyltetrahydrofolate synthetase): implicated via orthology, IEA based on MTHFD1 (Hsa)
- acvr1l (activin A receptor, type 1 like): implicated via orthology, IEA based on ACVR1 (Hsa)
- meis2a (Meis homeobox 2a): implicated via orthology, IEA based on MEIS2 (Hsa)
- six2a (SIX homeobox 2a): implicated via orthology, IEA based on Six2 (Mmu)
- ror2 (receptor tyrosine kinase-like orphan receptor 2): implicated via orthology, IEA based on ROR2 (Hsa)
- cdc42 (cell division cycle 42): implicated via orthology, IEA based on Cdc42 (Mmu)
- six2b (SIX homeobox 2b): implicated via orthology, IEA based on Six2 (Mmu)
- msx1a (muscle segment homeobox 1a): implicated via orthology, IEA based on MSX1 (Hsa)
- nectin1a (nectin cell adhesion molecule 1a): implicated via orthology, IEA based on NECTIN1 (Hsa)
- flnba (filamin B a): implicated via orthology, IEA based on FLNB (Hsa)
- tgfbr2a (transforming growth factor beta receptor 2a): implicated via orthology, IEA based on Tgfbr2 (Mmu)
- lrrc32 (leucine rich repeat containing 32): implicated via orthology, IEA based on LRRC32 (Hsa)
- mthfd1b (methylenetetrahydrofolate dehydrogenase (NADP+ dependent) 1b): implicated via orthology, IEA based on MTHFD1 (Hsa)
- specc1la (sperm antigen with calponin homology and coiled-coil domains 1-like a): implicated via orthology, IEA based on Specc1l (Mmu)
- nectin1b (nectin cell adhesion molecule 1b): implicated via orthology, IEA based on NECTIN1 (Hsa)
- irf6 (interferon regulatory factor 6): implicated via orthology, IEA based on IRF6 (Hsa)
- meis2b (Meis homeobox 2b): implicated via orthology, IEA based on MEIS2 (Hsa)
- col2a1a (collagen, type II, alpha 1a): implicated via orthology, IEA based on COL2A1 (Hsa)
- gdf6b (growth differentiation factor 6b): implicated via orthology, IEA based on GDF6 (Hsa)
- flnbb (filamin B b): implicated via orthology, IEA based on FLNB (Hsa)
- sdc2 (syndecan 2): implicated via orthology, IEA based on SDC2 (Hsa)
- capzb (capping actin protein of muscle Z-line subunit beta): implicated, IC (hi1858bTg) PMID:26758871
- ufd1l (ubiquitin recognition factor in ER associated degradation 1): implicated via orthology, IEA based on UFD1 (Sce)
- prmt1 (protein arginine methyltransferase 1): implicated via orthology, IEA based on Prmt1 (Mmu)
- col11a2 (collagen, type XI, alpha 2): implicated via orthology, IEA based on COL11A2 (Hsa)
- tgfbr2b (transforming growth factor beta receptor 2b): implicated via orthology, IEA based on Tgfbr2 (Mmu)
- col2a1b (collagen, type II, alpha 1b): implicated via orthology, IEA based on COL2A1 (Hsa)
- gdf6a (growth differentiation factor 6a): implicated via orthology, IEA based on GDF6 (Hsa)
- hoxa2b (homeobox A2b): implicated via orthology, IEA based on HOXA2 (Hsa)
- kdm1a (lysine demethylase 1a): implicated via orthology, IEA based on KDM1A (Hsa)
- specc1lb (sperm antigen with calponin homology and coiled-coil domains 1-like b): implicated via orthology, IEA based on Specc1l (Mmu)
- colec11 (collectin subfamily member 11): implicated, TAS PMID:21258343

Further genes annotated to more specific terms (19):
alx1, arhgap29a, arhgap29b, cdh1, chuk, ctnnd1, foxe1, grhl3, mapre2, mid1, nedd4l, ripk4, satb2, si:dkey-30c15.12, stac3, tp63, trim9, tubb5, yap1

Disease: cleft palate
An orofacial cleft characterized by a fissure of the soft and/or hard palate, due to faulty fusion of the two plates of the skull that form the hard palate.
Identifier: DOID:674
Synonyms: cleft palates; CP; CPI; palatoschisis; uranostaphyloschisis
Parent terms: is a orofacial cleft; is a Jaw Abnormalities; is a Mouth Abnormalities
Child terms with annotated genes: Bamforth-Lazarus syndrome (1); popliteal pterygium syndrome (3); Van der Woude syndrome (2); Rapp-Hodgkin syndrome (1); congenital myopathy 13 (1); X-linked cleft palate with or without ankyloglossia (1); EEC syndrome (3); periventricular nodular heterotopia 7 (1); Kniest dysplasia (2); blepharocheilodontic syndrome (3); Opitz GBBB syndrome (2); frontonasal dysplasia 3 (1); ankyloblepharon-ectodermal defects-cleft lip/palate syndrome (1); isolated cleft palate (1); cleft soft palate (2); uveal coloboma-cleft lip and palate-intellectual disability (1); cleft palate, cardiac defects, and intellectual disability (2); multiple benign circumferential skin creases on limbs (2); Larsen syndrome (2)
